positive regulation of fear response
Rattus norvegicus, Gene Ontology annotations

Any process that activates or increases the frequency, rate or extent of fear response.

Identifier: GO:1903367
Synonyms: positive regulation of physiological fear response; up regulation of fear response; up regulation of physiological fear response; up-regulation of fear response; up-regulation of physiological fear response; upregulation of fear response
Parent terms: is a positive regulation of response to stimulus; is a positive regulation of multicellular organismal process; is a regulation of fear response
Regulates: positively regulates fear response
Child terms with annotated genes: positive regulation of behavioral fear response (11)
Aspect: biological process
Evidence codes: IMP mutant phenotype

Genes annotated directly (1):
- Prkar1b (protein kinase cAMP-dependent type I regulatory subunit beta): involved in, IMP PMID:33479380

Further genes annotated to more specific terms (11):
- Ucn (urocortin)
- Crh (corticotropin releasing hormone)
- Penk (proenkephalin)
- Drd2 (dopamine receptor D2)
- Grpr (gastrin releasing peptide receptor)
- Grp (gastrin releasing peptide)
- Cck (cholecystokinin)
- Cckbr (cholecystokinin B receptor)
- Gja1 (gap junction protein, alpha 1)
- Npas2 (neuronal PAS domain protein 2)
- Mef2c (myocyte enhancer factor 2C)
